# congenital disorder of glycosylation type IIbb

Organism: Homo sapiens
Source: Alliance of Genome Resources disease annotations
Evidence codes: IAGP association of genotype and phenotype

A congenital disorder of glycosylation type II that is characterized by global developmental delay, severely impaired intellectual development, microcephaly, epilepsy, facial dysmorphism, and variable neurologic findings and that has material basis in homozygous mutation in the COG3 gene on chromosome 13q14.

Associated genes (1):
- COG3 (component of oligomeric golgi complex 3): implicated, IAGP

Identifier: DOID:0051047
Synonyms: CDG2BB; CDG IIbb; CDGIIBB
Parent terms: is a congenital disorder of glycosylation type II; is a autosomal recessive disease
